Anti-titin antibody positivity
Homo sapiens, Human Phenotype Ontology gene annotations

The presence of autoantibodies (immunoglobulins) in the blood circulation that react against titin.

Identifier: HP:5000038
Parent terms: is a Autoimmune antibody positivity

Genes with this phenotype in their diseases (30):
- BANK1 (B cell scaffold protein with ankyrin repeats 1): Systemic lupus erythematosus (ORPHA:536, frequent)
- BLK (BLK proto-oncogene, Src family tyrosine kinase): Systemic lupus erythematosus (ORPHA:536, frequent)
- C4A (complement C4A (Chido/Rodgers blood group)): Systemic lupus erythematosus (ORPHA:536, frequent)
- C4B (complement C4B (Chido/Rodgers blood group)): Systemic lupus erythematosus (ORPHA:536, frequent)
- CR2 (complement C3d receptor 2): Systemic lupus erythematosus (ORPHA:536, frequent)
- CTLA4 (cytotoxic T-lymphocyte associated protein 4): Systemic lupus erythematosus (ORPHA:536, frequent)
- DNASE1 (deoxyribonuclease 1): Systemic lupus erythematosus (ORPHA:536, frequent)
- ETS1 (ETS proto-oncogene 1, transcription factor): Systemic lupus erythematosus (ORPHA:536, frequent)
- FCGR2B (Fc gamma receptor IIb): Systemic lupus erythematosus (ORPHA:536, frequent)
- FCGR3B (Fc gamma receptor IIIb): Systemic lupus erythematosus (ORPHA:536, frequent)
- HLA-DRB1 (major histocompatibility complex, class II, DR beta 1): Systemic lupus erythematosus (ORPHA:536, frequent)
- IGHG1 (immunoglobulin heavy constant gamma 1 (G1m marker)): Systemic lupus erythematosus (ORPHA:536, frequent)
- IL10 (interleukin 10): Systemic lupus erythematosus (ORPHA:536, frequent)
- IRAK1 (interleukin 1 receptor associated kinase 1): Systemic lupus erythematosus (ORPHA:536, frequent)
- IRF5 (interferon regulatory factor 5): Systemic lupus erythematosus (ORPHA:536, frequent)
- ITGAM (integrin subunit alpha M): Systemic lupus erythematosus (ORPHA:536, frequent)
- JAZF1 (JAZF zinc finger 1): Systemic lupus erythematosus (ORPHA:536, frequent)
- KIAA0319L (KIAA0319 like): Systemic lupus erythematosus (ORPHA:536, frequent)
- MECP2 (methyl-CpG binding protein 2): Systemic lupus erythematosus (ORPHA:536, frequent)
- PDCD1 (programmed cell death 1): Systemic lupus erythematosus (ORPHA:536, frequent)
- PTPN22 (protein tyrosine phosphatase non-receptor type 22): Systemic lupus erythematosus (ORPHA:536, frequent)
- PXK (PX domain containing serine/threonine kinase like): Systemic lupus erythematosus (ORPHA:536, frequent)
- SPP1 (secreted phosphoprotein 1): Systemic lupus erythematosus (ORPHA:536, frequent)
- STAT4 (signal transducer and activator of transcription 4): Systemic lupus erythematosus (ORPHA:536, frequent)
- TLR7 (toll like receptor 7): Systemic lupus erythematosus (ORPHA:536, frequent)
- TNFAIP3 (TNF alpha induced protein 3): Systemic lupus erythematosus (ORPHA:536, frequent)
- TNFSF4 (TNF superfamily member 4): Systemic lupus erythematosus (ORPHA:536, frequent)
- TNIP1 (TNFAIP3 interacting protein 1): Systemic lupus erythematosus (ORPHA:536, frequent)
- TREX1 (three prime repair exonuclease 1): Systemic lupus erythematosus (ORPHA:536, frequent)
- UBE2L3 (ubiquitin conjugating enzyme E2 L3): Systemic lupus erythematosus (ORPHA:536, frequent)
